Gene list: KRT72
Species: Homo sapiens
Database: Harmonizome dataset Pathway Commons Protein-Protein Interactions
Description: keratin 72, type II. Keratins are intermediate filament proteins responsible for the structural integrity of epithelial cells. The type II keratins consist of basic or neutral proteins which are arranged in pairs of heterotypic keratin chains coexpressed during differentiation of simple and stratified epithelial tissues. This gene encodes a type II keratin that is specifically expressed in the inner root sheath of hair follicles. The type II keratins are clustered in a region of chromosome 12q12-q13. Multiple transcript variants encoding different isoforms have been found for this gene.[provided by RefSeq, Jun 2009] (NCBI Entrez Gene Database, 140807)
Link: http://www.ncbi.nlm.nih.gov/gene/140807
Set type: interacting protein
Association: protein-protein associations from low-throughput or high-throughput protein-protein interaction data
Measurement: association by data aggregation

Genes (14):
KRT18, TF, UPF1, RYR1, KRT17, FN1, SETX, IGKC, APOA1, UBC, IGHG1, ALB, SERPIND1, TTR
